Gene set: UBE2F
Species: Homo sapiens
Database: Harmonizome dataset Pathway Commons Protein-Protein Interactions
Description: ubiquitin-conjugating enzyme E2F (putative).  (NCBI Entrez Gene Database, 140739)
Link: http://www.ncbi.nlm.nih.gov/gene/140739
Set type: interacting protein
Association: protein-protein associations from low-throughput or high-throughput protein-protein interaction data
Measurement: association by data aggregation

Genes (16):
- PRAME (PRAME nuclear receptor transcriptional regulator)
- RNF34 (ring finger protein 34)
- S100A11 (S100 calcium binding protein A11)
- EIF2B4 (eukaryotic translation initiation factor 2B subunit delta)
- RNF7 (ring finger protein 7)
- NEDD8 (NEDD8 ubiquitin like modifier)
- UBA3 (ubiquitin like modifier activating enzyme 3)
- CUL5 (cullin 5)
- WDR77 (WD repeat domain 77)
- ELAVL1 (ELAV like RNA binding protein 1)
- UBC (ubiquitin C)
- TYK2 (tyrosine kinase 2)
- DCUN1D3 (defective in cullin neddylation 1 domain containing 3)
- STAT1 (signal transducer and activator of transcription 1)
- DCUN1D1 (defective in cullin neddylation 1 domain containing 1)
- DCUN1D2 (defective in cullin neddylation 1 domain containing 2)
